Gene list: CREBZF human tf ARCHS4 coexpression
Species: Homo sapiens
Database: Enrichr library ARCHS4 TFs Coexp
Set type: genes whose expression correlates most with the named gene across public RNA-seq samples
Resource: http://amp.pharm.mssm.edu/archs4

Genes (299):
ACIN1, AHSA2P, AKT1, ANAPC1, ANAPC2, ANP32A, AQP11, ASXL1, ATP5PDP2, ATXN1L, ATXN2L, ATXN7L3, BAZ2A, BLTP2, BRD2, BRD9, BTAF1, CAD, CANX, CAPN15, CCAR2, CCDC14, CCDC85C, CCNL2, CDKN1B,
CELF1, CHD3, CHD4, CHD8, CHTF18, CLASRP, CLK2, CLUH, CNOT1, CNOT3, CPSF1, CPSF6, CPSF7, CRAMP1, CSTF2T, CUL9, CYP4F35P, DAZAP1, DCAF8, DDX11, DDX23, DDX39B, DDX3X, DDX42, DENND11,
DENND4B, DENND6A, DHX38, DHX9, DIDO1, DUS1L, DYRK1A, EDC4, EEF1B2P8, EEF2, EIF3B, EIF4B, EIF4G1, ELK4, EML3, ENTR1, ERMP1, EWSR1, FAM168B, FAM193B, FBXL19, FIZ1, FNBP4, FUBP1, FUBP3,
FUS, GAK, GANAB, GBA1LP, GCN1, GGA3, GIGYF1, GOLGA6L9, GOLGA8A, GOLGA8B, GOPC, GSE1, GTF2I, GTF3C1, HCFC1, HERC2P2, HNRNPA3, HNRNPA3P13, HNRNPK, HNRNPL, HNRNPU, HNRNPUL1, HNRNPUL2, HTT, HUWE1,
ICE1, ILF3, INCENP, INO80E, INPPL1, INTS1, INTS3, IPO7, KDM2A, KDM3B, KDM5C, KHDC4, KHNYN, KHSRP, KMT2B, KMT2D, KPNB1, LDB1, LENG8, LMNB1, LMNB2, LRPPRC, MAML1, MAN2C1, MAPK8IP3,
MAZ, MBD1, MBTPS1, MCM3AP, MED12, MED13, MED13L, MINK1, MKI67, MLLT6, MOGS, MPRIP, MSI2, MTA1, MTA2, MYBBP1A, MYC, NDOR1, NEURL4, NOP9, NR2C2, NSD1, NSD2, NSUN2, NSUN5P1,
NUFIP2, NUMA1, NUP153, NUP205, NUP210, OGT, OR8B7P, PANK3, PAXBP1, PBX2, PCF11, PCNX3, PHF10, PIEZO1, PKD1P1, PLCG1, PNN, POLE, POLG, POM121, PPP1CC, PPP1R15B, PPP1R9B, PPP4R3A, PRKDC,
PRPF19, PRPF8, PRRC2A, PRRC2B, PTAR1, PTBP1, PTPN11, PURB, QSOX2, RAB40C, RAD23B, RBM12, RBM12B, RBM15, RBM33, RBM39, RECQL4, REPIN1, RNF169, RNF31, RNF40, RP11-419N10.5, RP11-488L18.4, RP11-958N24.1, RP11-98D18.7,
RPL4, RPL7P35, RPS4X, SBF1, SCRIB, SEC16A, SENP3, SERBP1, SETD1A, SETD5, SF1, SF3B1, SF3B3, SFPQ, SH3GLB2, SLC35E2B, SLC38A1, SLC38A2, SLC7A6, SMAD6, SMARCD2, SMC4, SMCR8, SMG1, SMG5,
SNAPC4, SNRNP200, SNRNP70, SNX5, SP1, SP3, SPEN, SPTAN1, SRCAP, SREBF2, SRRM2, SRRT, SRSF1, SRSF2, SRSF5, SSRP1, STK11, STT3B, SUGP2, SUN1, SUPT6H, SYMPK, SYNGAP1, TAF15, TAF1C,
TAF1D, TAF7, TAOK2, TASOR2, TBC1D9B, TCF3, TMEM250, TMEM259, TMPO, TNPO1, TNPO2, TOMM20, TOP2B, TOPBP1, TPT1, TRAPPC10, TRIM28, TRIM56, TRIT1, TRRAP, TTC14, TUBGCP6, U2AF2, UBP1, UBR4,
UBR5, UBTF, UPF1, URB1, USP19, USP24, WASH5P, WDR6, XPO1, XPO5, XPOT, ZBTB12, ZC3H11A, ZC3H7B, ZKSCAN8, ZNF181, ZNF217, ZNF316, ZNF512B, ZNF598, ZNF664, ZNF740, ZRANB2, ZZEF1
